Organism: Rattus norvegicus
Source: Gene Ontology annotations
Aspect: biological process
Evidence codes: IBA biological aspect of ancestor; IEA electronic annotation; ISO sequence orthology; ISS sequence or structural similarity

Genes annotated directly (7):
- Lyn (LYN proto-oncogene, Src family tyrosine kinase): involved in, ISS; ISO
- Prkcq (protein kinase C, theta): involved in, ISS; ISO
- Prkca (protein kinase C, alpha): involved in, ISS; IEA; ISO
- Adgrg1 (adhesion G protein-coupled receptor G1): involved in, IEA; ISO
- Syk (spleen associated tyrosine kinase): involved in, ISS; ISO
- Cela2a (chymotrypsin like elastase 2A): involved in, ISS; IBA; ISO
- Vps33b (VPS33B, late endosome and lysosome associated): involved in, ISO

Further genes annotated to more specific terms (22):
- Adamts18 (ADAM metallopeptidase with thrombospondin type 1 motif, 18)
- Emilin2 (elastin microfibril interfacer 2)
- Sh2b3 (SH2B adaptor protein 3)
- Ceacam1 (CEA cell adhesion molecule 1)
- Alox12 (arachidonate 12-lipoxygenase, 12S type)
- Mmrn1 (multimerin 1)
- Htr2a (5-hydroxytryptamine receptor 2A)
- Vwf (von Willebrand factor)
- Ctsg (cathepsin G)
- Pdpn (podoplanin)
- Serpine2 (serpin family E member 2)
- Jak2 (Janus kinase 2)
- Ubash3b (ubiquitin associated and SH3 domain containing, B)
- Cd9 (CD9 molecule)
- C1qtnf1 (C1q and TNF related 1)
- Mfsd2b (MFSD2 lysolipid transporter B, sphingolipid)
- Prkg1 (protein kinase cGMP-dependent 1)
- Tmx1 (thioredoxin-related transmembrane protein 1)
- Prkcd (protein kinase C, delta)
- Il6 (interleukin 6)
- Il6r (interleukin 6 receptor)
- F11r (F11 receptor)

GO term: regulation of platelet aggregation
Any process that modulates the rate, frequency or extent of platelet aggregation. Platelet aggregation is the adhesion of one platelet to one or more other platelets via adhesion molecules.
Identifier: GO:0090330
Parent terms: is a regulation of platelet activation; is a regulation of homotypic cell-cell adhesion
Regulates: regulates platelet aggregation
Child terms with annotated genes: negative regulation of platelet aggregation (11); positive regulation of platelet aggregation (11)
